Organism: Homo sapiens
Source: Harmonizome dataset GeneRIF Biological Term Annotations
Set type: biological term
Association: gene-biological term associations from literature-supported statements describing functions of genes
Measurement: association by literature curation

Genes (109):
CCL21 CTSE MUTYH CD44 RABEP2 PTEN MIR21 INS EZH2 RELA VTCN1 CHGA BIRC5 NR4A2 EPCAM MLH1 ZBTB7A MIRLET7A1 NOS2 EGFR GRM1 PADI2 ACP3 EDN1 AQP4
MEN1 MKI67 TFR2 SUFU FGFR3 TGFB1 SFRP1 CDH1 MIR181B1 TFF1 MYCN MUC1 FLCN INHBA IFITM5 IGF1 IFNG AKT1 DMBT1 PDGFB KL CEACAM1 MSH2 TP63 LIPC
HYAL1 ALOX5 PTGS2 TP53 PPARGC1A LTC4S INSL3 KLK3 NAPSA CYP27B1 LGALS8 KRAS FGFR1 MUC6 MIR181B2 CLCA1 AIP GSTP1 BRCA2 CTNNB1 HMOX1 SMAD4 MCL1 GLP1R CDKN2B
CD24 IRF7 BCL2 INHBB MIR375 PADI4 VEGFA IRF3 CDKN1A XIAP MUC5AC ACP5 CYP11A1 SOCS2 SHH FGF23 GH1 AQP3 BAG1 CDKN2A GAST PCP4 CALCA FH BRAF
ABI1 CEBPB NFKB1 NKX2-1 ALK TRPM7 BAD ID1 YAP1

Set: hyperplastic
An abnormal increase in the number of cells in an organ or a tissue with consequent enlargement.. An abnormal increase in the number of (otherwise normal) cells in an organ or a tissue with consequent enlargement. (Experimental Factor Ontology, EFO_0000536)
